MP_RETROPLEURAL_EDEMA
Mus musculus, MSigDB 2026.2.Mm, Mammalian Phenotype Ontology

accumulation of watery or serous fluid in the retropleural space

Exact source: MP:0013847

Members (9):
- Adamts3 (ADAM metallopeptidase with thrombospondin type 1 motif 3)
- Prrc2b (proline-rich coiled-coil 2B)
- Slc25a20 (solute carrier family 25 (mitochondrial carnitine/acylcarnitine translocase), member 20)
- D930028M14Rik (RIKEN cDNA D930028M14 gene)
- Brd2 (bromodomain containing 2)
- Cfap53 (cilia and flagella associated protein 53)
- Adcy9 (adenylate cyclase 9)
- Sh3pxd2a (SH3 and PX domains 2A)
- Pierce1 (piercer of microtubule wall 1)
